Organism: Homo sapiens
Source: Harmonizome dataset Pathway Commons Protein-Protein Interactions
Set type: interacting protein
Association: protein-protein associations from low-throughput or high-throughput protein-protein interaction data
Measurement: association by data aggregation

Genes (543):
SMC4, PDLIM7, TSEN34, RPS18, MLH1, SQSTM1, TUBGCP3, NRF1, KTI12, DDX1, KIF21A, ARHGEF1, RIOK1, GSDME, ETF1, SF3A1, RACGAP1, EXOC5, SRP72, SEC31B, YTHDC2, RTCB, TUBB3, HDAC2, DPF2,
DOCK2, CPSF4, GTPBP4, BUB1, GNA14, CDC23, RALY, UPF2, POLR2A, RANBP2, SHOC2, ENAH, HNRNPA2B1, GCN1, LRWD1, PSMD12, CHD8, PAK4, SMC2, BUB1B, KPNA1, NUDC, AURKA, BLM, MVP,
DDX5, BCAS2, KIF11, GEMIN4, GTF3C1, TRIP13, PURA, ACTR2, EIF3L, SMC1A, AFG2A, PARVB, ELAVL1, NUP153, EHD4, API5, ACIN1, PHGDH, SNRPB2, CCT8, TRUB1, CREB3, RAD50, RBM17, YY1,
KHDRBS1, RAD18, PSMD11, PRKDC, ANLN, NR2C2, CAPRIN1, DMAP1, INTS12, NUF2, TMPO, ARF5, OLA1, PTBP1, KDM1A, GTF3C4, MED4, CCT3, INTS1, SEPTIN9, DNAJC13, COPS3, CTNNA1, CDC27, SSB,
HSP90AB1, HNRNPR, APP, RPL36, RPLP0, FEN1, RUVBL1, TSEN54, RPS3, SEH1L, CPSF3, RBM10, RBBP7, HSPA8, IPO5, DIAPH3, DHX8, PPP2R1B, BTAF1, ABCF1, CCT4, FUS, UBC, DDX46, SF3B2,
FUBP1, SF3B3, NACC1, ARAP1, CDC73, DDX23, DRG1, U2AF2, EIF2S3, EIF3E, MRE11, SNUPN, EIF4A1, COPB1, DEPDC7, ILK, SCYL2, COPA, KIFBP, BRD8, PFKP, TUBA3E, BRIX1, SMARCE1, RBM39,
ATM, CDC16, TRIM28, RFC4, POLE, NDC80, CKAP5, MBD3, MAP2K2, NONO, TJP1, CHD4, CSTF3, EIF2S2, HELLS, EXOC4, UBE2Q1, CHEK1, WAPL, RAD21, APBB1IP, CTTN, FHOD1, DIAPH1, CHD1L,
HSP90AA1, EIF3G, ARHGEF2, SNRNP70, COPS5, DHX9, HDAC1, WIZ, NUP37, TAF9, PWP1, HNRNPF, DHX15, SUMO2, PKN2, AHNAK, HNRNPAB, VASP, RPS25, LDLRAP1, POLR1C, IK, SRP68, NR2F6, GTF3C3,
VIM, TTK, CCT6A, MAD1L1, XPO6, HNRNPC, PKP3, EIF4A3, RPL4, RBM14, CDC5L, SMARCA5, OXSR1, BUB3, RAE1, PAXIP1, PSMC5, CUL1, RPL13, ACTL6A, DOCK1, SMARCD1, EXOC7, THOC2, DDX42,
ATRX, PNN, HSPB1, NUDT21, PUF60, HSPD1, ANAPC1, TAF12, CDK3, SMARCA2, ATR, HNRNPU, INTS3, SRSF5, DNAJA1, SMARCC2, TUBG1, XRN2, CPSF1, SFPQ, RBBP5, ADNP, U2SURP, MAP2K7, UBE2N,
SRSF6, WDR5, CDK1, EXOC2, LUC7L2, GULP1, PSMD1, PRPF6, COPG2, ZNF326, DDX19A, RFC2, PDCD6IP, BABAM1, UBE2M, FASN, ARF4, MAP2K3, SNRNP40, DDX39A, SMARCAD1, NIPBL, DDX19B, FYTTD1, MSH2,
RNF2, HNRNPD, BZW2, COPG1, GATAD2B, ETV6, SMARCB1, TSG101, SF3A3, MSH6, MORF4L2, METTL13, MYO15B, EEFSEC, HBS1L, EIF3H, CPSF7, DCTN1, SMN2, ARCN1, CHD7, SMC3, RUVBL2, EXOC1, PABPN1,
UPF1, PRPF19, LMNA, BZW1, SPTBN1, HSPA12A, RPL12, SYNCRIP, TAOK1, RFC3, NCOR1, HSPA5, RPL3, PSMC3, SHROOM3, PAK1, TARDBP, SRSF2, PLK1, RPL23A, CAND1, IQGAP1, VRK1, EEF1A1, FIP1L1,
TWF1, IPO9, HDLBP, SRRM1, PFKM, CDKN2AIP, AQR, RPL22, GTF3C2, NELFB, CHD3, EFTUD2, PARP4, PPP2R1A, PRPF8, INTS13, SND1, TSEN2, PSMD3, PLRG1, HNRNPH1, SF3B4, TUBB, PUM2, NCAPH,
POLR2E, NCAPG, POGZ, NUCLEOLIN, CCNB1, HLTF, ORC2, CNOT1, NCAPD2, MAGED2, COPS6, COPB2, PICALM, DNM2, PPP1CA, SRSF7, PSMD2, TSEN15, SF3B1, LIMS1, TUBB1, NELFCD, TCP1, AP1B1, PSMD13,
PELP1, HNRNPA3, KPNA2, CCNT1, DDX17, HNRNPA1, SNRPD3, BCL7C, PSMC2, CCT7, PABPC1, G3BP2, SMARCC1, BAZ1A, TBL1XR1, AURKB, CHERP, USP48, GSPT1, SEPTIN7, MLKL, ANXA7, PLEC, CSK, MTA2,
ACTR1A, CPSF2, XRCC6, PRKAG1, SRP19, CCT2, FERMT1, EIF5B, EXOSC6, PSMC1, ZNF638, DYNC1H1, EXOC3, RPS6KA4, TIAL1, DDX41, TUBGCP2, SRSF3, SRRM2, RPL7A, SNW1, UNC45A, DDX3X, RPL8, NFIC,
CAPZA1, EPPK1, USP39, UBA5, SRSF1, EPS8L2, TRIP12, ARID1A, RPL19, RBM4, ILF3, HNRNPA0, RCOR1, NSUN5, SUGT1, AFG2B, RFC5, CCT5, PSMC6, KPNB1, NR2F2, DYNC1LI2, ROCK2, THRAP3, DNM1L,
NCOR2, WDR18, HIP1R, HCFC1, EBNA1BP2, DCTN2, PCF11, LRRC40, SRSF11, ACTB, EIF2S1, AP3B1, NUP155, RBM45, PSMC4, MORF4L1, RIF1, KIF27, SEC23B, STAG1, RPS6KB2, SNRNP200, MYH9, DDX21, HTATSF1,
UBL4A, RBM15, KIF4A, EHD1, THOC1, SETX, RPL31, FANCI, PCBP2, HIRA, RPS14, KIF2C, CDK12, NBN, ORC3, PIK3R4, PBRM1, RBMX, TOX4, HNRNPK, CDK9, PRPF40A, DIDO1, YBX3, SMCHD1,
ARFGEF2, ILF2, UCHL5, HSP90B1, ABCF3, NSF, SRP54, CAPG, POLD1, SUPV3L1, DSP, GTF2I, RANGAP1, CPNE3, WDR33, EIF4G2, RPS19, TLN1, EIF3I, TRAP1, HNRNPM, SYMPK, RING1, MATR3, SPTAN1,
BCLAF1, VPS33B, NOLC1, KMT2D, DDX39B, TUBB4B, EXOSC10, SART1, MDN1, CSE1L, LRRC47, GATAD2A, CPSF6, NIBAN2, PARVA, TUFM, U2AF1, TUBA4A

Set: CLP1
cleavage and polyadenylation factor I subunit 1. This gene encodes a member of the Clp1 family. The encoded protein is a multifunctional kinase which is a component of the tRNA splicing endonuclease complex and a component of the pre-mRNA cleavage complex II. This protein is implicated in tRNA, mRNA, and siRNA maturation. Mutations in this gene are associated with pontocerebellar hypoplasia type 10 (PCH10). Alternatively splice transcript variants encoding different isoforms have been found for this gene. [provided by RefSeq, Sep 2014] (NCBI Entrez Gene Database, 10978)
Link: http://www.ncbi.nlm.nih.gov/gene/10978
